# ABprapaapp

Organism: Caenorhabditis elegans
Source: Alliance of Genome Resources curated wild-type expression

embryonic cell

Genes expressed here (3):
- egl-18 (Putative transcription factor egl-18): (Nematoda Life Stage, in situ reporter) PMID:11532911
- elt-6 (Transcription factor elt-6): (Nematoda Life Stage, in situ reporter) PMID:11532911
- ten-1 (EGF-like domain-containing protein;Teneurin-1;Tox-GHH domain-containing protein): (Nematoda Life Stage, in situ reporter) PMID:15936327

Identifier: WBbt:0006379
Parent terms: is a embryonic cell
